# Subcutaneous Fat

Organism: Homo sapiens
Source: miEAA, miRWalk Organs mature

microRNAs (1):
hsa-miR-519d-3p
